Structure: dopaminergic PPL1 fan-shaped body layer 5 neuron
Species: Drosophila melanogaster
Database: Alliance of Genome Resources curated wild-type expression
Description: Adult neuron of the dopaminergic PPL1 cluster, whose main projection terminates in fan-shaped body layer 5 with a large-field arborization pattern consisting of mainly presynaptic terminals (Hulse et al., 2021). It receives input in the superior medial and intermediate protocerebra, the crepine and the rubus (Hulse et al., 2021). There is one of these cells per hemisphere (Hulse et al., 2021) and it develops from the CP2 neuroblast (Kandimalla et al., 2023).
Identifier: FBbt:00051241
Synonyms: CRESMPFB5_3; FB5H
Parent terms: is a adult fan-shaped body layer 5 neuron of CP2 lineage; is a dFB neuron of the dopaminergic PPL1 cluster

Genes expressed here (1):
- ple (pale): (adult stage, in situ reporter) PMID:34696823
